lipid droplet
Xenopus tropicalis, Gene Ontology annotations

An intracellular non-membrane-bounded organelle comprising a matrix of coalesced lipids surrounded by a phospholipid monolayer. May include associated proteins.

Identifier: GO:0005811
Synonyms: adiposome; lipid body; lipid particle
Parent terms: is a intracellular membraneless organelle
Aspect: cellular component
Evidence codes: IBA biological aspect of ancestor; IEA electronic annotation; ISS sequence or structural similarity

Genes annotated directly (4):
- dgat2 (diacylglycerol O-acyltransferase 2): located in, ISS; IEA
- c4h19orf12 (chromosome 4 C19orf12 homolog): located in, ISS
- c1h18orf32 (chromosome 1 C18orf32 homolog): located in, ISS; IEA
- aup1 (AUP1, lipid droplet regulating VLDL assembly factor): located in, ISS; IEA

Genes annotated directly: located in, IEA (20):
- aifm2 (AIF family member 2)
- apob (apolipoprotein B)
- atg2a (autophagy related 2A)
- dhrsx (dehydrogenase/reductase (SDR family) X-linked)
- dlc1 (DLC1 Rho GTPase activating protein)
- faf2 (Fas associated factor family member 2)
- gbf1 (golgi brefeldin A resistant guanine nucleotide exchange factor 1)
- ldaf1 (lipid droplet assembly factor 1)
- lipe (lipase, hormone-sensitive)
- lmln (leishmanolysin like (metallopeptidase M8 family))
- nsdhl (NAD(P) dependent 3-beta-hydroxysteroid dehydrogenase NSDHL)
- pisd (phosphatidylserine decarboxylase)
- pisdl (phosphatidylserine decarboxylase like)
- rab18 (RAB18, member RAS oncogene family)
- rsad2 (radical S-adenosyl methionine domain containing 2)
- smpd1 (sphingomyelin phosphodiesterase 1)
- spart (spartin)
- stard13 (StAR related lipid transfer domain containing 13)
- taok3 (TAO kinase 3)
- traf6 (TNF receptor associated factor 6)

Genes annotated directly: located in, IEA | is active in, IBA (10):
abhd5 hsd17b11 hsd17b13 ldah LOC101734278 lss plin1 plin2 plin3 zfyve1

Genes annotated directly: is active in, IBA (16):
abhd4, acsl3, acsl4, cidea, cideb, cidec, dhrs3, pnpla1, pnpla2, pnpla3, pnpla4, rdh10, rdh20, sccpdh, sdr16c5, zfyve1l
